Organism: Gallus gallus
Source: Gene Ontology annotations
Aspect: biological process
Evidence codes: IDA direct assay; IEA electronic annotation

Genes annotated directly (2):
- LEP (leptin): involved in, IDA PMID:14748693
- HYAL3 (hyaluronoglucosaminidase 3): involved in, IEA

GO term: ovarian follicle atresia
A periodic process in which immature ovarian follicles degenerate and are subsequently re-absorbed.
Identifier: GO:0001552
Parent terms: is a developmental process involved in reproduction; part of female gonad development
